Organism: Homo sapiens
Source: CellMarker 2.0
Tissue: Corneal epithelium
Condition: normal

Marker genes (1):
- P75: experiment (PMID 20844981)

Cell type: Epithelial progenitor cell, Corneal epithelium
Papers: Cultured human corneal epithelial stem/progenitor cells derived from the corneal limbus. In vitro cellular & developmental biology. Animal 2010 (PMID 20844981)
